# Complicated Malaria

Organism: Homo sapiens
Source: Harmonizome dataset DisGeNET Gene-Disease Associations
Set type: disease
Association: gene-disease associations curated from genetic association studies
Measurement: genetic association by data aggregation from genome-wide association and other genetic association studies

Genes (160):
IL10RA, IFNG, IL12B, IL1A, USP38, AMPD1, CR1, IL2, SMN2, PCSK9, ADCY9, IL1B, HP, TLR1, HSPA4, IRAK4, KIR3DL1, ANGPT1, NOS2, KIR2DS2, LAIR1, IL6, FCGR2B, TLR6, CD14,
ALB, GZMB, CMC2, FTH1, AIF1, MAPK1, EIF5A, GYPE, PSMB9, LTA, HAMP, GNB3, DHPS, PRRC2A, FCGR2A, ABCA1, PROCR, FCGR3A, EBNA1BP2, ADGRE1, TLR2, MIP, RBM45, KIR2DL3, TPT1,
ISYNA1, GRK2, PECAM1, CCL5, IL1RN, FOXO3, MXD1, TMPRSS13, RNASE3, HMGB1, TAC1, KIR2DL1, IFNGR1, IL23R, ARMH1, TAP1, MCCC1, PSMD7, RGS2, CD2, RHOF, RNF34, NFE2L2, LGALS2, TIRAP,
SMN1, MECP2, HLA-A, ADORA2B, CD36, VCAM1, DDX39B, RABEPK, ATP2B4, HMOX1, CYBB, HBA2, CXCL9, ELANE, FREM3, MST1, CD40LG, IL9, G6PD, CXCR3, ATAD1, IL3, MIF, EPCAM, ABCB1,
ANGPT2, TREM1, CRP, SOD1, IL4, CXCL8, BSG, LILRB1, PPARG, ICAM1, SLC22A1, TLR9, LMLN, FCGR2C, IL22, MSMB, POU2F1, CXCL10, TGFB1, IL13, SDC1, SLC4A1, DNAJB1, ABO, FCGR3B,
HLA-DRB1, BDNF, TLR4, IFNAR1, MBL2, TNF, ENOSF1, RTN3, HBA1, SELE, LANCL1, TP63, DECR1, DDC, ARHGEF2, BCL6, GSTT1, FCN2, ACKR1, GABPA, RECQL4, HDGFL2, ADORA2A, CHI3L1, GYPA,
GSTP1, IFNB1, CCL3L1, IRF1, RPSA, GEM, OR10A4, GYPB, CA11, IL10

Link: https://www.disgenet.org/browser/0/1/0/C2747816
